# attachment of GPI anchor to protein

Organism: Candida tropicalis MYA-3404
Source: Gene Ontology annotations
Aspect: biological process
Evidence codes: IEA electronic annotation

A transamidation reaction that results in the cleavage of the polypeptide chain and the concomitant transfer of the GPI anchor to the newly formed carboxy-terminal amino acid of the anchored protein. The cleaved C-terminal contains the C-terminal GPI signal sequence of the newly synthesized polypeptide chain.

Genes annotated directly (1):
- GPI8 (GPI-anchor transamidase): acts upstream of or within, IEA

Identifier: GO:0016255
Parent terms: is a protein maturation; part of GPI anchored protein biosynthesis
